Clofarabine
Homo sapiens, DSigDB

Evidence: PubChem bioassay activity

Targets (5):
- AR (androgen receptor): Ratio Potency (uM) 10.6822 uM; Potency 13.4481 uM
- NFE2L2 (NFE2 like bZIP transcription factor 2): Ratio Potency (uM) 2.19567 uM
- CYP19A1 (cytochrome P450 family 19 subfamily A member 1)
- ESR1 (estrogen receptor 1): Potency 3.7578 uM; ER Potency (uM) 6.43084 uM
- TDP1 (tyrosyl-DNA phosphodiesterase 1): Potency 0.0021 uM
